Organism: Nakaseomyces glabratus CBS 138
Source: Gene Ontology annotations
Aspect: biological process
Evidence codes: IEA electronic annotation

Genes annotated directly (1):
- CAGL0K12628g: acts upstream of or within, IEA

GO term: transcription initiation at mitochondrial promoter
A transcription initiation process that takes place at a promoter on the mitochondrial chromosome.
Identifier: GO:0006391
Synonyms: transcription initiation from mitochondrial promoter
Parent terms: is a mitochondrial RNA metabolic process; is a DNA-templated transcription initiation; part of mitochondrial transcription
